GO term: signaling receptor regulator activity
Species: Sus scrofa
Database: Gene Ontology annotations
Description: Binds to and modulates the activity of a receptor.
Identifier: GO:0030545
Parent terms: is a molecular function regulator activity
Child terms with annotated genes: signaling receptor activator activity (469); signaling receptor inhibitor activity (22); neurotransmitter receptor regulator activity (10)
Aspect: molecular function
Further genes annotated only to more specific terms: 488
Evidence codes: IBA biological aspect of ancestor; IEA electronic annotation

Genes annotated directly (5):
- MRAP (melanocortin 2 receptor accessory protein): enables, IBA
- GRID1 (glutamate ionotropic receptor delta type subunit 1): contributes to, IEA
- CBLN2 (cerebellin 2 precursor): contributes to, IEA
- NRXN3 (neurexin 3): contributes to, IEA
- PRRT1 (proline rich transmembrane protein 1): enables, IBA

Genes annotated directly: enables, IEA (4):
- RAMP3 (receptor activity modifying protein 3)
- CLEC12A (C-type lectin domain family 12 member A)
- CLEC12B (C-type lectin domain family 12 member B)
- LOC100520308 (uncharacterized LOC100520308)
